Gene list: Norovirus Hu/GII.4/New Orleans/2010/USA full_polyprotein 1..1699
Species: Homo sapiens
Database: Enrichr library Virus-Host PPI P-HIPSTer 2020
Set type: human proteins that interact, or are predicted to interact, with a virus or viral protein
Resource: http://phipster.org/

Genes (52):
STAT1 YWHAG APP HSP90AB1 CTNNB1 ATM EVL YWHAE CDK2 TRAF2 LILRB1 F2 FASLG YWHAH BAG3 GSK3B TERF2 VCAM1 DIAPH1 BRCA1 TERF1 SQSTM1 YWHAB EZR HSP90AA1
CUL1 TP53 CD8A YWHAQ VARS1 TARS1 ESR1 MSN TRIB3 PLEC PKM SRC SFN YWHAZ CBX5 VCP STAT3 EP300 FN1 ELAVL1 TAP2 ABL1 B2M GRB2 CSNK2A1
CUL3 SRPK2
